Kinase: PDK2 (pyruvate dehydrogenase kinase 2)
Species: Homo sapiens
Database: KEA3, ARCHS4.coexp library
Content: genes co-expressed with the kinase across public RNA-seq samples

Co-expressed genes (300):
RAD23A, DCAF6, TMEM38A, DYRK1B, ASB10, CAMK2B, CARNS1, ATP1A3, FBXO40, MAPK8IP1, PRKACA, CPLX1, MB, SNCB, MYPN, NFIX, CASQ1, MYADML2, ACADS, DAB2IP, APOBEC2, CAVIN4, CAPN3, PSD, CBX7,
ADSS1, HHATL, ENO3, MYO18B, FNDC5, TNNT1, TOLLIP, TRIM54, MFN2, ZNF358, DUSP26, SLC17A7, SLC25A4, TRIM63, IQSEC3, STXBP1, SEPTIN5, RYR1, SORBS1, ACO2, CACNA1S, GPD1L, CORO6, MAPT, PTP4A3,
RBM24, TNNI1, JPH1, CAMTA2, OPTN, GABBR1, TMEM52, SMCO1, FBP2, SMTNL2, LRRC39, COQ8A, KBTBD13, TNNC2, SRL, HJV, PRKAG3, DUSP29, FABP3, CA11, PPP1R3C, LYNX1, VAMP2, PRKAR1B, TNNC1,
ATP2A2, PERM1, SEMA6C, CA3, TOM1L2, ACTA1, GAMT, TXLNB, ITGA7, HPCAL4, GNAQP1, MYL11, PHYHIP, TPPP, TCAP, PNMA8B, CAMK2A, ABLIM2, NDRG4, ANKRD23, FITM1, CPLX2, TCEA3, PACSIN1, KCNJ12,
NCDN, MTSS2, KNDC1, MYF6, PALM, CEND1, CADM3, TNNT3, STX1B, DUSP13B, AGL, KCNT1, BIN1, KIF1C, PPP1R1A, MUSTN1, MYO18A, MYOM1, GABRD, ACHE, CAP2, PYGM, WNK2, MSS51, CACNG1,
SLC8A2, MYBPC1, SCN1B, RBFOX1, LDB3, SNTA1, VGLL2, PEBP4, SLN, S100A1, HRC, LMOD2, OBSCN, COX7A1, HSPB8, PLPP7, ALPK3, KLHL40, SYPL2, MYH7, FAIM2, MAPK8IP2, TACC2, MYL2, CKM,
JPH2, PPP1R3A, CALML6, STAC3, ACTN2, PDE4DIP, ATP2B2, PKD1, NDRG2, MYOZ3, CALM3, KLHDC3, GOT1, NFIC, SMARCD3, ATP1A2, DHRS7C, TPM2, DNM1, CLIC5, SMTNL1, RAB3A, PKIA, SYN1, TEF,
SGCG, SGCA, TMOD4, USP13, IL17D, LRRC20, GDI1, SYNPO, CASQ2, SPEG, LRRC30, ANKRD2, TRDN, RTN2, MYH1, NEURL1, CAV3, ASPNAT, IDH2, SCAMP5, SRPK3, NEB, ABRA, THRA, SYNGR1,
APBB1, FXYD1, GYS1, GRIN1, COX6A2, DNAJB2, LDHD, ACTN3, RAB11B, SLC25A23, EEF1A2, UCP3, TLE5, RPL3L, IDI2, PPFIA4, CRAT, KCNJ9, NRAP, PDLIM3, NT5C1A, ASB2, AK1, ZER1, MAPRE3,
CLCN4, FHL3, ZBTB47, MIB2, NFE2L1, MACROD1, MYOM3, TNNI2, SCN4B, PFKFB1, DIRAS1, MAP4, AMPD1, DVL1, PACSIN3, STYXL2, SHISA4, KLHL31, CACNG6, XIRP2, ADPRHL1, CMYA5, MYL1, HSPB6, CKMT2,
ADCY5, PPP3CB, SH3BGR, ART1, NMRK2, PACS2, UNC45B, PROB1, PGAM2, PGM1, PFKM, CYB5R1, SYNPO2L, LRRC14B, PINK1, CLIP3, ASB11, MYOM2, DLG4, MYLK2, MTURN, TMEM151B, CLCN1, SYNM, ATP2A1,
DES, BRSK1, KLHL38, LGI3, MYOT, HSPB7, SNPH, RTL8C, FYCO1, KLHL41, OGDH, SMPX, MYBPC2, NGEF, MYL3, FHL1, SMYD1, SCN4A, NRXN2, MYOZ1, LRRC2, MYH2, DDN, SVIL, CSRP3
